# Elevated expression in cerebral cortex (tissue (protein)) (part 2 of 4)

Organism: Homo sapiens
Source: Human Protein Atlas

Genes, continued:
- DSTYK (dual serine/threonine and tyrosine protein kinase): (group enriched, 193164.0 Intensity)
- DTX3: (tissue enriched, 1226742.6 Intensity)
- DUSP15: (tissue enriched, 288753.4 Intensity)
- DUSP26: (group enriched, 792754.0 Intensity)
- DVL1: (group enriched, 671011.0 Intensity)
- DYNC1H1: (tissue enhanced, 1398666556.4 Intensity)
- DYNC1LI1: (tissue enhanced, 62817169.2 Intensity)
- DYNC1LI2: (tissue enhanced, 39184391.3 Intensity)
- DYNLL2: (tissue enhanced, 50744308.4 Intensity)
- DYRK1B (dual specificity tyrosine phosphorylation regulated kinase 1B): (tissue enriched, 114144.8 Intensity)
- DZIP3: (group enriched, 86855.8 Intensity)
- EDIL3: (tissue enhanced, 1974695.1 Intensity)
- EDNRB: (tissue enriched, 1604097.0 Intensity)
- EDRF1: (tissue enriched, 493194.1 Intensity)
- EEIG2: (group enriched, 554824.1 Intensity)
- EFNA3: (tissue enriched, 39544676.3 Intensity)
- EFNA5: (tissue enriched, 3988.0 Intensity)
- EFNB2: (tissue enriched, 735741.2 Intensity)
- EFNB3: (tissue enriched, 2263591.5 Intensity)
- EFR3B (EFR3 homolog B): (tissue enriched, 10713294.9 Intensity)
- EHD3: (tissue enriched, 67716930.1 Intensity)
- EID2: (tissue enriched, 2644583.8 Intensity)
- EID2B: (tissue enriched, 12944565.0 Intensity)
- EIF2AK4: (tissue enhanced, 1213354.9 Intensity)
- ELAC1: (tissue enriched, 229799.0 Intensity)
- ELAPOR2: (group enriched, 246008.5 Intensity)
- ELAVL2: (tissue enriched, 11917516.2 Intensity)
- ELAVL3: (tissue enriched, 32770958.2 Intensity)
- ELAVL4: (tissue enriched, 2236716.6 Intensity)
- ELFN1: (group enriched, 471652.3 Intensity)
- ELFN2 (extracellular leucine rich repeat and fibronectin type III domain containing 2): (tissue enriched, 1972759.0 Intensity)
- ELMOD1: (tissue enriched, 502197.2 Intensity)
- ELMOD3: (tissue enriched, 2309941.6 Intensity)
- ELOVL4: (tissue enriched, 156591.2 Intensity)
- EMC6: (group enriched, 3580677.0 Intensity)
- EML6: (tissue enriched, 3072195.4 Intensity)
- ENO2: (tissue enriched, 1520840751.0 Intensity)
- ENOPH1: (tissue enhanced, 146332839.0 Intensity)
- ENPP5: (tissue enhanced, 2137393.2 Intensity)
- ENPP6: (group enriched, 151967581.8 Intensity)
- ENSG00000288520: (tissue enriched, 10655235.6 Intensity)
- ENTPD2: (group enriched, 537119.6 Intensity)
- ENTPD3: (tissue enhanced, 5468144.1 Intensity)
- ENTPD6: (group enriched, 95960.7 Intensity)
- ENTREP2: (tissue enriched, 428688.4 Intensity)
- EPB41L1: (tissue enriched, 260930486.4 Intensity)
- EPB41L3: (tissue enriched, 612945922.3 Intensity)
- EPHA4: (group enriched, 11485232.3 Intensity)
- EPHA5: (group enriched, 831313.1 Intensity)
- EPHA6: (tissue enriched, 1495777.5 Intensity)
- EPHA7 (EPH receptor A7): (group enriched, 135000.7 Intensity)
- EPHB1: (tissue enriched, 113987.9 Intensity)
- EPHB2: (tissue enhanced, 5978716.6 Intensity)
- EPHX4: (tissue enriched, 3553226.3 Intensity)
- EPM2AIP1: (group enriched, 10740775.1 Intensity)
- EPN1: (tissue enriched, 59242802.3 Intensity)
- EPS15L1: (tissue enhanced, 74531758.6 Intensity)
- ERBB4: (group enriched, 457614.3 Intensity)
- ERC2 (ELKS/RAB6-interacting/CAST family member 2): (tissue enriched, 54616679.2 Intensity)
- ERCC3: (group enriched, 143263.4 Intensity)
- ERGIC2: (group enriched, 27022025.3 Intensity)
- ERI3: (tissue enhanced, 6778563.0 Intensity)
- ERICH6B: (tissue enriched, 10469.4 Intensity)
- ERMN: (tissue enriched, 68074762.6 Intensity)
- ERVV-1: (tissue enriched, 1924.8 Intensity)
- ETNK1: (group enriched, 124989.5 Intensity)
- ETNPPL: (group enriched, 1138430.1 Intensity)
- EVI5: (group enriched, 73896.6 Intensity)
- EVI5L: (group enriched, 11627109.0 Intensity)
- EXOC6: (tissue enhanced, 1967709.8 Intensity)
- EXOSC9: (group enriched, 8634105.8 Intensity)
- EXTL3: (tissue enriched, 21823.0 Intensity)
- EZH2: (tissue enriched, 229414.1 Intensity)
- F3: (group enriched, 5166749.4 Intensity)
- F8A1: (tissue enhanced, 1784537.4 Intensity)
- F8A2: (tissue enhanced, 1784537.4 Intensity)
- F8A3 (coagulation factor VIII associated 3): (tissue enhanced, 1784537.4 Intensity)
- FA2H: (group enriched, 4081874.9 Intensity)
- FAAP100: (tissue enriched, 2211.0 Intensity)
- FABP7: (group enriched, 134410007.0 Intensity)
- FADS1: (tissue enriched, 26997.5 Intensity)
- FADS2: (group enriched, 1416465.9 Intensity)
- FAHD2B: (group enriched, 10275.4 Intensity)
- FAIM: (tissue enriched, 302398.6 Intensity)
- FAIM2: (tissue enriched, 1658191.9 Intensity)
- FAM117B: (tissue enhanced, 192811.6 Intensity)
- FAM124A: (tissue enriched, 1016255.9 Intensity)
- FAM131A: (tissue enriched, 2978.9 Intensity)
- FAM131B: (tissue enriched, 9022477.9 Intensity)
- FAM13C: (group enriched, 639671.0 Intensity)
- FAM169A: (tissue enriched, 2921906.0 Intensity)
- FAM171A1: (group enriched, 4519754.7 Intensity)
- FAM171A2: (group enriched, 6661532.7 Intensity)
- FAM171B: (tissue enriched, 21530170.1 Intensity)
- FAM219A: (tissue enriched, 751476.1 Intensity)
- FAM221A: (group enriched, 144731.7 Intensity)
- FAM241B: (tissue enriched, 4214557.7 Intensity)
- FAM81A: (tissue enriched, 4220118.6 Intensity)
- FAR1: (group enriched, 5170124.9 Intensity)
- FAT3: (tissue enriched, 45438406.5 Intensity)
- FAXC: (tissue enriched, 1999.9 Intensity)
- FBXL16: (tissue enriched, 39561824.6 Intensity)
- FBXL17 (F-box and leucine rich repeat protein 17): (tissue enriched, 3623.9 Intensity)
- FBXL18: (tissue enriched, 1456787.0 Intensity)
- FBXL2: (tissue enriched, 1437439.9 Intensity)
- FBXL4: (group enriched, 32735.4 Intensity)
- FBXO2: (tissue enriched, 75409981.9 Intensity)
- FBXO27: (tissue enhanced, 88204.2 Intensity)
- FBXO31: (tissue enriched, 328918.0 Intensity)
- FBXO41: (tissue enriched, 19478873.8 Intensity)
- FBXO42: (tissue enriched, 25634221.5 Intensity)
- FBXO44: (tissue enriched, 376568.0 Intensity)
- FBXW11: (group enriched, 1623886.5 Intensity)
- FBXW9: (group enriched, 10287923.8 Intensity)
- FEM1B (fem-1 homolog B): (tissue enriched, 23231.8 Intensity)
- FERMT1: (tissue enhanced, 1673506.6 Intensity)
- FEZ1: (tissue enriched, 6558729.1 Intensity)
- FGD1 (FYVE, RhoGEF and PH domain containing 1): (tissue enriched, 8339.2 Intensity)
- FGF1: (group enriched, 15056003.0 Intensity)
- FGF12: (group enriched, 10913786.7 Intensity)
- FGFR2: (group enriched, 1342408.9 Intensity)
- FGFR3 (fibroblast growth factor receptor 3): (tissue enriched, 5047327.3 Intensity)
- FHOD3: (group enriched, 527669.1 Intensity)
- FIGNL2: (tissue enriched, 1489.6 Intensity)
- FKBP1B: (group enriched, 1756855.7 Intensity)
- FLI1: (group enriched, 2884992.5 Intensity)
- FLOT1: (tissue enhanced, 175570277.1 Intensity)
- FLRT2: (tissue enhanced, 3884200.4 Intensity)
- FLRT3: (group enriched, 2701681.9 Intensity)
- FMN2: (tissue enhanced, 7596075.1 Intensity)
- FN3K: (tissue enhanced, 36739143.3 Intensity)
- FNDC10: (tissue enriched, 6541.1 Intensity)
- FNDC4: (group enriched, 313025.9 Intensity)
- FNIP1 (folliculin interacting protein 1): (group enriched, 52919.9 Intensity)
- FOXJ3: (group enriched, 10665.6 Intensity)
- FOXK2: (group enriched, 31286.4 Intensity)
- FOXO3B (forkhead box O3B): (group enriched, 254804.1 Intensity)
- FRK: (tissue enhanced, 2287976.7 Intensity)
- FRMD4A: (tissue enhanced, 1285330.8 Intensity)
- FRMD5: (group enriched, 482153.7 Intensity)
- FRMPD4: (tissue enriched, 470040.5 Intensity)
- FRRS1L: (tissue enriched, 24588616.7 Intensity)
- FRS3 (fibroblast growth factor receptor substrate 3): (tissue enriched, 215519.7 Intensity)
- FSCN1: (tissue enhanced, 252614781.9 Intensity)
- FSD1: (tissue enriched, 32941437.6 Intensity)
- FSD1L: (group enriched, 19937521.5 Intensity)
- FSTL4: (tissue enriched, 2515417.3 Intensity)
- FTH1: (tissue enhanced, 1820688809.6 Intensity)
- FUT9: (tissue enriched, 555248.5 Intensity)
- FXYD6: (tissue enriched, 41726843.2 Intensity)
- FXYD7: (tissue enriched, 19660720.6 Intensity)
- FYN: (group enriched, 16796918.6 Intensity)
- FZD3: (tissue enriched, 124208.0 Intensity)
- FZD8: (tissue enriched, 4458.1 Intensity)
- GAB1 (GRB2 associated binding protein 1): (group enriched, 3721455.8 Intensity)
- GABARAPL2: (tissue enhanced, 77381880.3 Intensity)
- GABBR1: (tissue enriched, 39219488.6 Intensity)
- GABBR2: (tissue enriched, 24837134.5 Intensity)
- GABRA1: (tissue enriched, 28916613.5 Intensity)
- GABRA2: (tissue enriched, 2867332.5 Intensity)
- GABRA3: (tissue enriched, 5236774.8 Intensity)
- GABRA4: (tissue enriched, 1096050.0 Intensity)
- GABRA5: (tissue enriched, 620549.7 Intensity)
- GABRB1: (tissue enriched, 1761971.3 Intensity)
- GABRB2 (gamma-aminobutyric acid type A receptor subunit beta2): (tissue enriched, 12962856.4 Intensity)
- GABRB3: (tissue enriched, 3745044.0 Intensity)
- GABRD: (tissue enriched, 357839.2 Intensity)
- GABRG1: (tissue enriched, 3091990.2 Intensity)
- GABRG2: (tissue enriched, 7282332.2 Intensity)
- GAD1: (tissue enriched, 7884536.4 Intensity)
- GAD2: (tissue enriched, 30888634.7 Intensity)
- GALC: (group enriched, 769614.2 Intensity)
- GALNT16: (group enriched, 29370.0 Intensity)
- GALNT17 (polypeptide N-acetylgalactosaminyltransferase 17): (tissue enriched, 5412292.1 Intensity)
- GAN: (group enriched, 2113565.0 Intensity)
- GAP43: (tissue enriched, 1191450768.8 Intensity)
- GAREM1: (tissue enriched, 913317.6 Intensity)
- GARNL3: (tissue enriched, 328789.5 Intensity)
- GAS2L1: (group enriched, 3768694.1 Intensity)
- GAS7: (group enriched, 3919662.3 Intensity)
- GATAD2B: (tissue enriched, 40812509.3 Intensity)
- GATB: (tissue enhanced, 1156470.1 Intensity)
- GBA2: (tissue enriched, 5229120.9 Intensity)
- GCC1 (GRIP and coiled-coil domain containing 1): (group enriched, 3407095.1 Intensity)
- GCFC2: (tissue enhanced, 5756155.5 Intensity)
- GDA: (tissue enhanced, 383626933.7 Intensity)
- GDAP1: (tissue enriched, 46170411.1 Intensity)
- GDAP1L1 (ganglioside induced differentiation associated protein 1 like 1): (tissue enriched, 24834254.6 Intensity)
- GDE1: (tissue enriched, 246285.7 Intensity)
- GDI1: (tissue enriched, 863791073.7 Intensity)
- GDPD1: (tissue enhanced, 3791736.1 Intensity)
- GDPD5: (group enriched, 2926477.4 Intensity)
- GDPGP1 (GDP-D-glucose phosphorylase 1): (group enriched, 1509883.0 Intensity)
- GFAP: (tissue enriched, 3376081420.8 Intensity)
- GFOD1: (group enriched, 3805751.9 Intensity)
- GFRA2: (tissue enriched, 4462709.3 Intensity)
- GGA3: (tissue enhanced, 12257963.5 Intensity)
- GGT7: (group enriched, 15775674.9 Intensity)
- GH1: (group enriched, 55088811.9 Intensity)
- GID4: (tissue enriched, 1358703.9 Intensity)
- GIT1: (tissue enriched, 56525682.9 Intensity)
- GJB6: (tissue enriched, 3361.5 Intensity)
- GJC2: (tissue enriched, 3619.7 Intensity)
- GLCE (glucuronic acid epimerase): (group enriched, 75795.2 Intensity)
- GLDN: (group enriched, 3979902.5 Intensity)
- GLRA3: (tissue enriched, 2968.0 Intensity)
- GLRB: (tissue enriched, 5758508.1 Intensity)
- GLRX2: (tissue enriched, 311070.8 Intensity)
- GLS: (tissue enriched, 136637375.6 Intensity)
- GLT1D1: (group enriched, 20163.6 Intensity)
- GLUD1: (group enriched, 592240317.8 Intensity)
- GLUL: (tissue enriched, 319798070.0 Intensity)
- GMFB: (tissue enhanced, 76282605.3 Intensity)
- GNAI1: (tissue enriched, 77194797.0 Intensity)
- GNAL: (tissue enriched, 745123.4 Intensity)
- GNAO1: (tissue enriched, 1183916360.1 Intensity)
- GNAQ: (tissue enriched, 70650064.0 Intensity)
- GNAZ: (tissue enriched, 77422394.4 Intensity)
- GNB1 (G protein subunit beta 1): (tissue enriched, 290515086.6 Intensity)
- GNB4: (tissue enhanced, 23870584.3 Intensity)
- GNB5: (group enriched, 12449676.3 Intensity)
- GNG10: (tissue enhanced, 40157988.6 Intensity)
- GNG13: (tissue enriched, 20768016.7 Intensity)
- GNG2: (tissue enriched, 419044157.8 Intensity)
- GNG3 (G protein subunit gamma 3): (tissue enriched, 17814355.3 Intensity)
- GNG4: (group enriched, 5191211.8 Intensity)
- GNG7 (G protein subunit gamma 7): (tissue enriched, 165711950.0 Intensity)
- GNG8: (group enriched, 2522107.2 Intensity)
- GNL1: (tissue enhanced, 32068881.0 Intensity)
- GNPDA2: (tissue enhanced, 3661262.2 Intensity)
- GOLGA7B: (tissue enriched, 4311437.3 Intensity)
- GPC5: (tissue enriched, 20082076.2 Intensity)
- GPM6A: (tissue enriched, 407037868.1 Intensity)
- GPM6B: (tissue enriched, 20925497.5 Intensity)
- GPR107: (tissue enhanced, 12531426.4 Intensity)
- GPR155: (tissue enriched, 108213.9 Intensity)
- GPR158: (group enriched, 12589283.5 Intensity)
- GPR162: (tissue enriched, 18329.8 Intensity)
- GPR37: (tissue enriched, 1078041.8 Intensity)
- GPR37L1 (G protein-coupled receptor 37 like 1): (tissue enriched, 2847747.3 Intensity)
- GPRASP1: (tissue enriched, 60422.2 Intensity)
- GPRASP2: (tissue enriched, 25022.7 Intensity)
- GPRC5B (G protein-coupled receptor class C group 5 member B): (tissue enriched, 2203406.6 Intensity)
- GPRIN1: (tissue enriched, 70492240.3 Intensity)
- GPSM1 (G protein signaling modulator 1): (group enriched, 4961861.1 Intensity)
- GRAMD1A: (group enriched, 2726655.0 Intensity)
- GRIA1: (tissue enriched, 4908794.9 Intensity)
- GRIA2: (tissue enriched, 56124788.4 Intensity)
- GRIA3: (tissue enriched, 18382298.0 Intensity)
- GRIA4: (tissue enriched, 9362904.7 Intensity)
- GRID1: (group enriched, 90767.6 Intensity)
- GRID2: (group enriched, 137305.4 Intensity)
- GRIK2: (tissue enriched, 657881.7 Intensity)
- GRIK5: (tissue enriched, 158198.7 Intensity)
- GRIN1: (tissue enriched, 40631821.7 Intensity)
- GRIN2A: (tissue enriched, 6963920.0 Intensity)
- GRIN2B: (tissue enriched, 10569834.2 Intensity)
- GRIN2D (glutamate ionotropic receptor NMDA type subunit 2D): (tissue enriched, 2959.5 Intensity)
- GRIN3A: (tissue enriched, 12872728.7 Intensity)
- GRIP1: (tissue enriched, 761025.3 Intensity)
- GRIP2: (tissue enriched, 358744.2 Intensity)
- GRIPAP1: (tissue enhanced, 88514714.2 Intensity)
- GRK2: (group enriched, 14065503.4 Intensity)
- GRM1: (tissue enriched, 3891223.3 Intensity)
- GRM2: (tissue enriched, 24831876.2 Intensity)
- GRM3: (tissue enriched, 30150475.0 Intensity)
- GRM4: (tissue enriched, 1716493.0 Intensity)
- GRM5: (group enriched, 23088690.4 Intensity)
- GRM7: (tissue enriched, 2668408.2 Intensity)
- GRM8: (tissue enriched, 262852.6 Intensity)
- GSDME: (tissue enhanced, 12887804.7 Intensity)
- GSG1L: (tissue enriched, 673471.3 Intensity)
- GSK3A: (tissue enriched, 30019170.3 Intensity)
- GSK3B: (tissue enriched, 19951861.1 Intensity)
- GSTM4: (group enriched, 1168484.0 Intensity)
- GSTM5: (group enriched, 8660581.9 Intensity)
- GUCY1A2: (group enriched, 4119469.4 Intensity)
- GUCY1B1: (tissue enhanced, 12575931.9 Intensity)
- GUF1: (group enriched, 4250448.8 Intensity)
- H2BC12L: (group enriched, 38995968.3 Intensity)
- HABP4: (tissue enriched, 3913575.3 Intensity)
- HAPLN2: (tissue enriched, 186424169.4 Intensity)
- HAPLN4: (tissue enriched, 23511142.7 Intensity)
- HCN1: (tissue enriched, 11847855.3 Intensity)
- HCN3: (tissue enriched, 168214.0 Intensity)
- HCN4: (tissue enriched, 5909236.1 Intensity)
- HDAC11: (tissue enriched, 29072160.7 Intensity)
- HDAC3 (histone deacetylase 3): (tissue enhanced, 305875.3 Intensity)
- HDAC8: (group enriched, 21042.4 Intensity)
- HEATR6: (tissue enriched, 797334.5 Intensity)
- HECTD2: (tissue enriched, 987.1 Intensity)
- HECW1: (tissue enriched, 3627994.5 Intensity)
- HECW2: (tissue enriched, 30469919.3 Intensity)
- HELZ: (group enriched, 3011851.7 Intensity)
- HEPACAM: (tissue enriched, 29483023.6 Intensity)
- HEXD: (group enriched, 173978.4 Intensity)
- HHIP: (tissue enriched, 154086.4 Intensity)
- HINT3: (tissue enhanced, 33610151.0 Intensity)
- HIP1R: (tissue enhanced, 42957726.8 Intensity)
- HIVEP2: (group enriched, 4855.7 Intensity)
- HK1: (tissue enriched, 1132931035.7 Intensity)
- HLTF: (group enriched, 368157.0 Intensity)
- HLX: (tissue enriched, 22585798.1 Intensity)
- HMGCLL1: (tissue enriched, 867230.4 Intensity)
- HMOX2: (tissue enhanced, 52192707.6 Intensity)
- HOMER1: (tissue enriched, 73780615.9 Intensity)
- HOMEZ: (tissue enriched, 174126.1 Intensity)
- HOOK1: (tissue enriched, 34795775.7 Intensity)
- HPCA: (tissue enriched, 10995678.0 Intensity)
- HPCAL1: (tissue enriched, 111874539.2 Intensity)
- HPCAL4: (tissue enriched, 30239759.3 Intensity)
- HPRT1: (tissue enhanced, 306424288.2 Intensity)
- HRAS: (tissue enriched, 41483926.8 Intensity)
- HRH1: (tissue enriched, 8456.7 Intensity)
- HS6ST1: (tissue enriched, 238215.4 Intensity)
- HS6ST3: (tissue enriched, 974484.5 Intensity)
- HSD11B1L: (tissue enriched, 1801.4 Intensity)
- HSDL1: (tissue enhanced, 5161132.5 Intensity)
- HSF1: (group enriched, 1603015.0 Intensity)
- HSPA12A: (tissue enriched, 417313368.4 Intensity)
- HSPA4: (tissue enhanced, 404121032.8 Intensity)
- HSPA4L: (tissue enriched, 62375504.3 Intensity)
- HSPH1 (heat shock protein family H (Hsp110) member 1): (tissue enriched, 244940006.0 Intensity)
- HTR1A: (tissue enriched, 352532.0 Intensity)
- HTR1B: (tissue enriched, 5215.5 Intensity)
- HTR2A: (tissue enriched, 295470.6 Intensity)
- HYCC2: (tissue enhanced, 5125827.3 Intensity)
- ICA1: (tissue enhanced, 3753849.7 Intensity)
- ICA1L: (tissue enriched, 3787244.8 Intensity)
- ICAM5 (intercellular adhesion molecule 5): (tissue enriched, 167677438.2 Intensity)
- ICMT: (tissue enhanced, 76596.1 Intensity)
- IDH3A: (group enriched, 210602822.5 Intensity)
- IDH3B: (group enriched, 104710445.9 Intensity)
- IDH3G: (tissue enhanced, 38025810.2 Intensity)
- IFIT2: (group enriched, 5083268.0 Intensity)
- IGLON5: (tissue enriched, 15046405.8 Intensity)
- IGSF1 (immunoglobulin superfamily member 1): (tissue enhanced, 10222496.8 Intensity)
- IGSF11: (group enriched, 2132345.8 Intensity)
- IGSF21: (tissue enriched, 119453732.8 Intensity)
- IGSF8: (tissue enriched, 791630166.6 Intensity)
- IGSF9B (immunoglobulin superfamily member 9B): (tissue enriched, 11641375.1 Intensity)
- IL1RAPL1 (interleukin 1 receptor accessory protein like 1): (tissue enriched, 431583.9 Intensity)
- ILDR2: (tissue enriched, 17150274.2 Intensity)
- IMPA1: (tissue enhanced, 52859328.4 Intensity)
- INA: (tissue enriched, 1241034126.4 Intensity)
- INPP4A: (tissue enhanced, 8062171.9 Intensity)
- INPP5A: (tissue enhanced, 8709587.9 Intensity)
- INPP5E: (group enriched, 129011.6 Intensity)
- INPP5F: (group enriched, 460360.6 Intensity)
- INPP5J (inositol polyphosphate-5-phosphatase J): (tissue enriched, 557002.7 Intensity)
- INPP5K: (group enriched, 766046.0 Intensity)
- INSC: (tissue enriched, 449732.5 Intensity)
- INSYN1: (tissue enriched, 3613.8 Intensity)
- INTS14: (tissue enhanced, 558086.9 Intensity)
- IP6K1: (tissue enhanced, 873302.9 Intensity)
- IQSEC1: (tissue enriched, 89387392.7 Intensity)
- IQSEC2 (IQ motif and Sec7 domain ArfGEF 2): (tissue enriched, 57027761.6 Intensity)
- IQSEC3: (tissue enriched, 11821257.7 Intensity)
- IRGQ: (tissue enhanced, 61114475.7 Intensity)
- IRS2: (group enriched, 163743.6 Intensity)
- ISCA1: (group enriched, 301925.7 Intensity)
- ISCU: (group enriched, 7783319.7 Intensity)
- ISLR2: (tissue enriched, 8845161.2 Intensity)
- ITFG1: (group enriched, 18897850.8 Intensity)
- ITGAD: (group enriched, 23288.5 Intensity)
- ITGB8: (group enriched, 2383935.9 Intensity)
- ITM2C: (group enriched, 2268416.4 Intensity)
- ITPK1: (tissue enhanced, 1641528.3 Intensity)
- ITPKA: (group enriched, 19064073.8 Intensity)
- ITPR1: (tissue enhanced, 71976220.1 Intensity)
- ITSN1: (tissue enhanced, 60557236.2 Intensity)
- JAKMIP1: (tissue enriched, 56453651.3 Intensity)
- JAKMIP2: (tissue enriched, 1077446.5 Intensity)
- JAKMIP3: (group enriched, 3617199.9 Intensity)
- JOSD2: (tissue enriched, 44344.1 Intensity)
- JPH3: (tissue enriched, 696119.8 Intensity)
- JPH4: (tissue enriched, 36650623.9 Intensity)
- JPT1 (Jupiter microtubule associated homolog 1): (tissue enhanced, 38546537.9 Intensity)
- KATNAL1: (tissue enriched, 4109700.0 Intensity)
- KATNB1: (group enriched, 804254.1 Intensity)
- KAZN: (group enriched, 356485.9 Intensity)
- KBTBD11: (tissue enriched, 87933660.2 Intensity)
- KBTBD3: (tissue enriched, 1432315.5 Intensity)
- KBTBD4: (group enriched, 196485.7 Intensity)
- KBTBD6: (tissue enhanced, 513621.2 Intensity)
- KBTBD8: (group enriched, 27081.6 Intensity)
- KCNA1: (tissue enriched, 5710914.5 Intensity)
- KCNA2: (group enriched, 2074888.8 Intensity)
- KCNA4: (tissue enriched, 869662.7 Intensity)
- KCNA6: (tissue enriched, 928203.7 Intensity)
- KCNAB1: (tissue enriched, 2926558.0 Intensity)
- KCNAB2: (tissue enhanced, 27235792.1 Intensity)
- KCNB1: (tissue enriched, 1587461.1 Intensity)
- KCNB2: (tissue enriched, 15022.4 Intensity)
- KCNC1: (tissue enriched, 689593.5 Intensity)
- KCNC2: (tissue enriched, 1431160.1 Intensity)
- KCNC3: (tissue enriched, 401296.0 Intensity)
- KCNC4: (tissue enriched, 13085.5 Intensity)
- KCND2 (potassium voltage-gated channel subfamily D member 2): (tissue enriched, 558124.3 Intensity)
- KCND3 (potassium voltage-gated channel subfamily D member 3): (tissue enriched, 3445168.9 Intensity)
- KCNH1: (tissue enriched, 420066.1 Intensity)
- KCNIP1: (tissue enriched, 3678614.5 Intensity)
- KCNIP2: (tissue enriched, 52400.6 Intensity)
- KCNIP3: (tissue enriched, 11622731.1 Intensity)
- KCNIP4 (potassium voltage-gated channel interacting protein 4): (tissue enriched, 3072134.8 Intensity)
- KCNJ10: (group enriched, 1859373.2 Intensity)
- KCNJ3: (tissue enriched, 607570.7 Intensity)
- KCNJ4 (potassium inwardly rectifying channel subfamily J member 4): (tissue enriched, 535864.2 Intensity)
- KCNJ6: (tissue enriched, 6107.7 Intensity)
- KCNJ9: (tissue enriched, 81489.4 Intensity)
- KCNMB4 (potassium calcium-activated channel subfamily M regulatory beta subunit 4): (tissue enriched, 2958908.3 Intensity)
- KCNN3: (tissue enriched, 136859.1 Intensity)
- KCNQ2: (tissue enriched, 16269612.1 Intensity)
- KCNQ3: (tissue enriched, 592327.5 Intensity)
- KCNQ5: (tissue enriched, 1290742.5 Intensity)
- KCNT1: (tissue enriched, 1401543.5 Intensity)
- KCTD10: (group enriched, 590834.1 Intensity)
- KCTD15 (potassium channel tetramerization domain containing 15): (group enriched, 281538.6 Intensity)
- KCTD16: (tissue enriched, 85169645.6 Intensity)
- KCTD2: (group enriched, 680516.9 Intensity)
- KCTD4 (potassium channel tetramerization domain containing 4): (tissue enriched, 169882.2 Intensity)
- KCTD6 (potassium channel tetramerization domain containing 6): (tissue enriched, 227554.1 Intensity)
- KCTD8: (tissue enriched, 9201517.8 Intensity)
- KDM8: (tissue enhanced, 39612.6 Intensity)
- KHDRBS2: (group enriched, 806580.0 Intensity)
- KIAA0319: (tissue enriched, 357870.8 Intensity)
- KIAA0513: (tissue enriched, 64587841.7 Intensity)
- KIAA0930: (tissue enhanced, 11689171.0 Intensity)
- KIAA1549: (tissue enriched, 6916851.3 Intensity)
- KIAA1549L: (tissue enriched, 8780904.9 Intensity)
- KIDINS220: (group enriched, 133277.7 Intensity)
- KIF17: (group enriched, 9590.0 Intensity)
- KIF18B: (tissue enriched, 11113.2 Intensity)
- KIF21A: (tissue enriched, 111658409.4 Intensity)
- KIF2A: (tissue enriched, 59279852.0 Intensity)
- KIF3A (kinesin family member 3A): (group enriched, 9677335.2 Intensity)
- KIF3B: (tissue enhanced, 18320687.1 Intensity)
- KIF3C: (tissue enriched, 3723633.2 Intensity)
- KIF5A: (tissue enriched, 22164920.7 Intensity)
- KIF5C: (tissue enriched, 121953624.6 Intensity)
- KIFAP3: (tissue enhanced, 1245189.5 Intensity)
- KIFC2: (tissue enriched, 12515546.3 Intensity)
- KIR2DL4: (tissue enriched, 54020.8 Intensity)
- KIRREL3: (tissue enriched, 739104.4 Intensity)
- KIT: (tissue enriched, 2247494.4 Intensity)
- KLC1: (tissue enriched, 88552238.1 Intensity)
- KLC2: (tissue enhanced, 7774779.5 Intensity)
- KLHDC9: (tissue enriched, 651381.9 Intensity)
- KLHL14 (kelch like family member 14): (group enriched, 215125.9 Intensity)
- KLHL2: (tissue enriched, 13264.4 Intensity)
- KLHL26: (group enriched, 798904.4 Intensity)
- KLHL3 (kelch like family member 3): (tissue enriched, 1322952.2 Intensity)
- KLHL42 (kelch like family member 42): (tissue enriched, 6548234.6 Intensity)
- KLHL5: (tissue enriched, 774519.6 Intensity)
- KLK6 (kallikrein related peptidase 6): (group enriched, 6260418.1 Intensity)
- KRT222 (keratin 222): (tissue enriched, 2886502.9 Intensity)
- KRT31: (tissue enhanced, 82521125.4 Intensity)
- KRT84: (group enriched, 105379.7 Intensity)
- KSR2: (tissue enriched, 11613664.1 Intensity)
- L1CAM: (tissue enriched, 418505127.5 Intensity)
- L1TD1 (LINE1 type transposase domain containing 1): (tissue enriched, 28790.8 Intensity)
- LACRT (lacritin): (tissue enriched, 93398530.5 Intensity)
- LAMP5: (tissue enriched, 5734134.4 Intensity)
- LANCL1: (tissue enhanced, 62130637.2 Intensity)
- LANCL2: (tissue enriched, 59375461.1 Intensity)
- LARP6: (group enriched, 6403518.5 Intensity)
- LBHD2: (tissue enriched, 184417.5 Intensity)
- LDB2: (group enriched, 1675540.9 Intensity)
- LETM1: (tissue enhanced, 174744294.2 Intensity)
- LETMD1: (tissue enriched, 1369742.6 Intensity)
- LGI1: (tissue enriched, 38561188.1 Intensity)
- LGI2: (tissue enriched, 2015.1 Intensity)
- LGI3: (tissue enriched, 32242958.7 Intensity)
- LGI4: (tissue enriched, 73575.7 Intensity)
- LIAS (lipoic acid synthetase): (tissue enriched, 8808289.8 Intensity)
- LIMK1: (group enriched, 1479684.2 Intensity)
- LIN7A: (tissue enriched, 42112410.2 Intensity)
- LIN7B (lin-7 cell polarity scaffold B): (tissue enriched, 8530954.3 Intensity)
- LINGO1: (tissue enriched, 24741225.8 Intensity)
- LINGO2: (tissue enriched, 1547451.3 Intensity)
- LINGO3: (tissue enriched, 18498.6 Intensity)
- LIPT2: (tissue enriched, 91956.2 Intensity)
- LMTK1: (tissue enriched, 6030240.7 Intensity)
- LMTK3 (lemur tail kinase 3): (group enriched, 8323377.6 Intensity)
- LPCAT1: (group enriched, 4241571.0 Intensity)
- LPCAT4: (group enriched, 1457213.4 Intensity)
- LPGAT1: (group enriched, 514605.1 Intensity)
- LPIN1 (lipin 1): (group enriched, 364705.9 Intensity)
- LRATD1: (group enriched, 1988.9 Intensity)
- LRCH2: (tissue enriched, 122017.0 Intensity)
- LRFN1: (tissue enriched, 2364870.1 Intensity)
- LRFN2 (leucine rich repeat and fibronectin type III domain containing 2): (tissue enriched, 11394940.1 Intensity)
- LRFN3: (tissue enriched, 2320876.0 Intensity)
- LRFN4 (leucine rich repeat and fibronectin type III domain containing 4): (tissue enriched, 910763.2 Intensity)
- LRFN5 (leucine rich repeat and fibronectin type III domain containing 5): (tissue enriched, 186165.2 Intensity)
- LRP1B: (tissue enriched, 24496300.9 Intensity)
- LRP2: (group enriched, 27392455.8 Intensity)
- LRP3: (tissue enriched, 2730842.3 Intensity)
- LRP4: (tissue enriched, 2080905.9 Intensity)
- LRP8: (tissue enriched, 514493.1 Intensity)
- LRR1: (tissue enriched, 24108.9 Intensity)
- LRRC24: (tissue enriched, 51189.8 Intensity)
- LRRC4: (tissue enriched, 249223.2 Intensity)
- LRRC40: (tissue enhanced, 19936100.2 Intensity)
- LRRC4B: (tissue enriched, 6964881.6 Intensity)
- LRRC4C: (tissue enriched, 146898.3 Intensity)
- LRRC57: (tissue enhanced, 18159846.5 Intensity)
- LRRC73: (tissue enriched, 1418107.4 Intensity)
- LRRC75A: (group enriched, 821408.5 Intensity)
- LRRC8A: (group enriched, 10412571.2 Intensity)
- LRRC8B (leucine rich repeat containing 8 VRAC subunit B): (tissue enriched, 449399.2 Intensity)
- LRRTM1: (tissue enriched, 1830805.8 Intensity)
- LRRTM2: (tissue enriched, 2806955.7 Intensity)
- LRRTM3: (tissue enriched, 1009917.9 Intensity)
- LRRTM4 (leucine rich repeat transmembrane neuronal 4): (tissue enriched, 1320742.3 Intensity)
- LRSAM1 (leucine rich repeat and sterile alpha motif containing 1): (tissue enhanced, 27658282.0 Intensity)
- LRTM2: (tissue enriched, 1300428.7 Intensity)
- LSAMP: (tissue enriched, 691270566.2 Intensity)
- LTAP1: (group enriched, 452378.7 Intensity)
- LTBP2: (group enriched, 60958020.1 Intensity)
- LURAP1: (group enriched, 2690890.1 Intensity)
- LY6H: (group enriched, 10131538.3 Intensity)
- LYNX1: (tissue enriched, 24748986.0 Intensity)
- LYPD1: (tissue enriched, 452775.0 Intensity)
- LYRM1 (LYR motif containing 1): (group enriched, 2525166.4 Intensity)
- LYRM4: (group enriched, 6082799.1 Intensity)
- LYRM9: (tissue enriched, 1753935.8 Intensity)
- LYSMD1: (tissue enriched, 36489274.6 Intensity)
- LYSMD2: (tissue enhanced, 5260259.8 Intensity)
- LYSMD3: (group enriched, 170595.0 Intensity)
- LZTS1: (tissue enriched, 1108286.0 Intensity)
- LZTS3: (tissue enriched, 7156502.0 Intensity)
- MACF1: (tissue enhanced, 174552613.5 Intensity)
- MACIR: (group enriched, 7989.0 Intensity)
- MACROD2: (tissue enriched, 1910468.5 Intensity)
- MAD1L1: (tissue enriched, 6287773.5 Intensity)
- MADD: (tissue enriched, 54679607.6 Intensity)
- MAG: (tissue enriched, 190560369.2 Intensity)
- MAGED1: (group enriched, 37565.2 Intensity)
- MAGEE1: (tissue enriched, 96334.5 Intensity)
- MAGI1: (tissue enriched, 12673210.2 Intensity)
- MAGI2: (group enriched, 11938758.1 Intensity)
- MAL2 (mal, T cell differentiation protein 2): (tissue enhanced, 13982113.5 Intensity)
- MAN1A2: (tissue enhanced, 5086781.3 Intensity)
- MAN1C1: (group enriched, 3655826.6 Intensity)
- MANEAL: (tissue enriched, 11841896.9 Intensity)
- MAP1A: (tissue enriched, 678579967.9 Intensity)
- MAP1B: (tissue enriched, 1438272791.6 Intensity)
- MAP2: (tissue enriched, 1267416060.7 Intensity)
- MAP2K1 (mitogen-activated protein kinase kinase 1): (tissue enhanced, 89747761.4 Intensity)
- MAP2K4: (tissue enhanced, 24390955.3 Intensity)
- MAP2K5: (group enriched, 13673.0 Intensity)
- MAP3K10: (tissue enriched, 4385599.1 Intensity)
- MAP3K12: (tissue enriched, 4043814.8 Intensity)
- MAP3K13: (tissue enriched, 1191179.7 Intensity)
- MAP3K9: (tissue enriched, 11264.8 Intensity)
- MAP4K2: (group enriched, 2108839.4 Intensity)
- MAP4K4 (mitogen-activated protein kinase kinase kinase kinase 4): (tissue enhanced, 7291519.6 Intensity)
- MAP6: (tissue enriched, 554331863.2 Intensity)
- MAP6D1: (tissue enriched, 4613868.1 Intensity)
- MAP7: (tissue enhanced, 13602245.0 Intensity)
- MAP7D1: (group enriched, 36612143.7 Intensity)
- MAP7D2 (MAP7 domain containing 2): (tissue enriched, 7406815.5 Intensity)
- MAP9: (group enriched, 1272797.3 Intensity)
- MAPK1: (tissue enriched, 258964271.6 Intensity)
- MAPK10: (tissue enriched, 7048843.9 Intensity)
- MAPK11: (tissue enriched, 842037.7 Intensity)
- MAPK12: (group enriched, 229665.6 Intensity)
- MAPK3: (tissue enhanced, 206808434.0 Intensity)
- MAPK4: (tissue enriched, 129858.3 Intensity)
- MAPK8: (tissue enriched, 8746593.8 Intensity)
- MAPK8IP1: (tissue enriched, 2663294.0 Intensity)
- MAPK8IP2: (tissue enriched, 1308411.6 Intensity)
- MAPK8IP3: (group enriched, 14998885.8 Intensity)
- MAPK9: (tissue enhanced, 1141875.1 Intensity)
- MAPRE2: (tissue enhanced, 85001917.6 Intensity)
- MAPRE3 (microtubule associated protein RP/EB family member 3): (tissue enhanced, 81800347.0 Intensity)
- MAPT: (tissue enriched, 861184794.9 Intensity)
- MARCHF11: (tissue enriched, 61766.7 Intensity)
- MARCKS: (tissue enhanced, 961792113.3 Intensity)
- MARCKSL1: (group enriched, 58238497.1 Intensity)
- MARK1: (tissue enriched, 9495396.3 Intensity)
- MARK2: (tissue enhanced, 13230493.6 Intensity)
- MARK4: (tissue enriched, 1987119.2 Intensity)
- MAST1: (tissue enriched, 5133527.1 Intensity)
